Organism: Homo sapiens
Source: Probes & Drugs

Targets (6):
- ACVR1B (activin A receptor type 1B): inhibitor; biochemical pActivity 7.21
- PKN3 (protein kinase N3): inhibitor; biochemical pActivity 6.19
- PRKD1 (protein kinase D1): inhibitor
- PRKD2 (protein kinase D2): inhibitor; biochemical pActivity 7.9
- PRKD3 (protein kinase D3): inhibitor; biochemical pActivity 8.09
- TGFBR1 (transforming growth factor beta receptor 1): inhibitor; biochemical pActivity 7.03

Compound: GSK204919
